microRNA set: CEP76
Species: Homo sapiens
Database: miEAA, miRTarBase mature

microRNAs (22):
hsa-miR-1200, hsa-miR-1281, hsa-miR-1915-3p, hsa-miR-1976, hsa-miR-4264, hsa-miR-4279, hsa-miR-4324, hsa-miR-4438, hsa-miR-4485-5p, hsa-miR-4722-3p, hsa-miR-4726-3p, hsa-miR-497-3p, hsa-miR-498-5p, hsa-miR-544b, hsa-miR-622, hsa-miR-6504-3p, hsa-miR-6727-3p, hsa-miR-6747-3p, hsa-miR-6764-5p, hsa-miR-6778-3p, hsa-miR-6840-3p, hsa-miR-7151-3p
